# CDK5 (cyclin dependent kinase 5)

Organism: Homo sapiens
Source: KEA3, NetworKIN library
Content: substrates predicted by NetworKIN

Predicted substrates (376):
PIP4K2B, PCGF2, EIF2AK3, APLP2, LYN, STX1A, RASGRF1, TP53, FOS, ASPM, ERCC5, RNMT, RANBP9, MICAL2, GATA4, OFD1, LMNB1, EXOSC5, INCENP, PKP4, GRB10, PML, SUPT7L, KDM5A, AKT1,
TAF1C, PLXNA2, PLD2, RIN1, FOSL1, PRKAR2A, CSNK1D, SIRT2, PDE4B, MAD1L1, TAF12, CENPE, ARHGEF7, MAP1S, PIN1, CDK5R1, PIP5K1C, MAP2K6, YWHAZ, PPP1R9B, LMTK1, NUF2, ATM, PIP5K1A, CCNE1,
BLM, ATR, ITPKB, PIK3C2A, PACSIN3, YES1, SGO2, HSPD1, TP53RK, ALMS1, CLASP1, CLTC, DNM1, EZR, CAP1, ANLN, DPYSL5, NEFH, PLK4, APC, DYNC1I1, PI4KB, BUB1, RGS19, PLCB1,
TXLNA, ERCC6L, CCND1, HOXC10, PGR, MAP1B, TP73, NEDD1, NOTCH1, EPB41L2, SRFBP1, CDKN1B, MAPK10, RANBP3, KHDRBS1, LIMK1, ELL, BLNK, DYNC1H1, ELOA, EP300, DPYSL2, MCM7, KIF22, CD2AP,
SOS1, NUP160, SCNN1G, EME1, CEP72, NUP107, LCP2, PPP1R1B, GRIN2A, SYTL4, SEPTIN5, GSK3A, CYFIP1, AXIN1, POLR2C, KANSL1, CCNT2, PIP5K1B, PTPN2, GRIN2D, CCND2, CTNND2, PLCB3, FARP2, RCAN1,
DCX, FES, SYN1, HIF1A, TAF3, CDC25A, BAD, NELFA, BRCA1, TFDP1, TMCC1, ACTN2, BIN1, CAMK2D, TNFRSF21, SUDS3, CTNND1, CTNNB1, SGO1, EFNB1, JAK1, APBA1, PPP1R2, DMTN, CAST,
NES, SLC4A1, INTS5, ERBB2, KCNB1, GAB2, MARK1, TBCE, KATNA1, ZC3H14, INTS10, MTOR, PIAS1, ABL2, CDK16, ADD2, CABLES1, CAVIN1, CRKL, ADAM17, NUP214, ASPH, ITSN1, BCL7C, ERBB3,
PCLAF, PPP1R9A, SUV39H1, KNL1, GTF2F1, EIF4EBP1, CDKN1C, PLXNA3, MAP3K11, GAK, PIK3R2, NCK2, STUB1, RB1, BCL6, CEP43, ORC1, BTK, TSC1, SUGT1, POLR2A, CTR9, TLN1, TOM1L1, PHF1,
MAP7, PSEN1, MTA2, NEFL, MEF2D, ERCC6, CCNE2, CDK5RAP2, CENPC, INTS7, SET, SETX, MYBL2, CEP192, IPMK, PXN, WHAMM, CETN2, UBTF, RTN4, AKAP12, BCR, CDK7, STXBP2, CBL,
MID1, TAOK1, TP53BP1, ZBTB17, PAK2, CBLB, CBLC, DLG3, RAB8A, KIF18A, ARID3A, SLC2A4, INTS8, SNCAIP, SEH1L, SRGAP3, PIK3R1, USP1, SOX2, MCL1, RARA, STAT3, TSC2, DNM1L, MAPK8IP1,
FYB1, PPP1R13B, PLK1, DDB2, BARD1, WASF2, LCK, CIITA, TBCC, BRAF, CENPU, LEF1, MAP2K7, DCTN1, NUP133, BAIAP2, CAMK2B, MAVS, ABI1, APBA2, CTTN, CDKN2D, AURKB, BUB1B, HTRA2,
PIP4K2A, TPPP, MEF2C, LRRK2, MYEF2, APP, TAF8, INTS12, CDC20, TUBGCP6, PI4K2A, FNBP1, CCNB1, AR, CEP135, MCPH1, CCNH, EGFR, CCNB2, MCM10, MAP4, TH, CASP8, PTPN12, CCND3,
TP53BP2, STAT5A, CKAP5, PTK2B, MNAT1, KMT2A, MAP2K1, CRK, ETV6, NEFM, GRB2, CABLES2, CSNK1E, INTS1, PPP1R13L, NBN, PPARGC1A, TCEA1, E2F5, TACC3, AMPH, DNM2, OPRD1, GRIN2B, CREBBP,
TOPORS, DSN1, MAP2, RAD9A, MTMR2, DNMBP, SYBU-AS1, NFKB2, MYC, SIRT1, TLN2, RASGRF2, CEBPB, RANGAP1, CLIP1, RIMS1, NPM1, BCAR1, JUN, HNF4A, DNAJC6, CCNA2, BCL3, DYNC1LI1, SEPTIN9,
CDCA5, CDCA8, EPS15, CDKAL1, NOS3, TNFRSF10A, INPP4B, NUDC, E2F1, TPR, CDK17, BRCA2, PRKN, HDAC4, RBL2, UBASH3B, DYNC1I2, BUB3, SRC, CEP76, BCL2, NUMB, MBP, SPAG9, LRP2,
NOTCH2
